Disease: cystinuria
Species: Caenorhabditis elegans
Database: Alliance of Genome Resources disease annotations
Description: An amino acid metabolic disorder that involves the formation of cystine stones in the kidneys, ureter, and bladder.
Identifier: DOID:9266
Synonyms: CSNU; CSNU1; CSNU3; cystinurias; SLC3A1-RELATED CONDITION
Parent terms: is a urolithiasis; is a ureteral disease; is a bladder disease; is a Renal Aminoacidurias; is a amino acid metabolic disorder
Evidence codes: IEA electronic annotation

Associated genes (2):
- atgp-1 (Aamy domain-containing protein;alpha-glucosidase): implicated via orthology, IEA based on SLC3A1 (Hsa), Slc3a1 (Mmu); IEA based on SLC3A1 (Hsa)
- atgp-2 (Glycosyl hydrolase family 13 catalytic domain-containing protein): implicated via orthology, IEA based on SLC3A1 (Hsa), Slc3a1 (Mmu); IEA based on SLC3A1 (Hsa)
